Organism: Homo sapiens
Source: Harmonizome dataset DisGeNET Gene-Phenotype Associations
Set type: phenotype
Association: gene-phenotype associations curated from genetic association studies
Measurement: genetic association by data aggregation from genome-wide association and other genetic association studies

Genes (161):
ABCC8, ACACA, ACACB, ADCY3, ADIPOQ, ADORA1, ADRB2, AGPAT2, AGTR2, AHR, AKT2, ALDH2, ALMS1, APLN, APOC3, AR, ARG1, ASXL2, ATM, BAD, BDKRB1, BSCL2, C3, CASP1, CASP3,
CASP8, CAV1, CAVIN1, CCL2, CD163, CD36, CD40, CD68, CEP19, CLCNKB, CNR1, CNTF, COQ2, CPE, CTF1, CYP19A1, DBH, DOCK1, DRD1, EGFR, ENPP1, FABP4, FAS, FGF19, FIS1,
FOS, FOXO1, G6PD, GCGR, GCK, GH1, GNAS, GPC6, GPD2, GPX3, HAMP, HMGA1, HMOX1, HNF1A, HNF1B, HNF4A, HSD11B1, HSD3B2, HSPD1, IGF1, IGF2BP2, IGFALS, IGFBP2, IKBKB, IL1B,
IL6, INPPL1, INS, INSR, IRS1, IRS2, ITGAM, KCNJ11, KCNMB1, KLF14, LEP, LEPR, LIPC, LIPE, LMNA, LMNB2, MAPK3, MAPK8IP1, MC4R, METRNL, MFN2, MRC1, MSMO1, MTNR1B, NEIL1,
NEUROD1, NOS2, NOS3, NR4A1, NR4A3, NSMCE2, PARL, PAX4, PCBP3, PDX1, PIK3R1, PLAC8, PLEKHS1, PLTP, PMCH, PMM2, POLD1, PPARA, PPARG, PPARGC1A, PPP1R3A, PRDX3, PRKAA1, PRKAA2, PRKAR1A,
PRKCB, PRKCD, PRKCQ, PRMT7, PTEN, PTPN1, RELA, RETN, SCD, SELENOP, SERPINE1, SERPINF1, SI, SIRT1, SIRT4, SLC12A3, SLC27A1, SLC2A2, SLC2A4, SLC30A8, SOD2, SREBF1, SREBF2, STK11, STS,
SYN1, TBC1D4, TCF7L2, TF, TNF, TRIB3, WFS1, WRN, XBP1, XRCC4, ZMPSTE24

Gene set: Insulin Resistance
diminished effectiveness of insulin in lowering plasma glucose levels (Experimental Factor Ontology, EFO_0002614)
Link: https://www.disgenet.org/browser/0/1/0/C0021655
